Organism: Mus musculus
Source: Enrichr library Allen Brain Atlas
Set type: genes expressed above or below the brain average in a brain structure
Resource: http://www.brain-map.org/

Up-regulated or higher (301):
C1ORF174, Fgf3, Atp2a3, P2rx1, Aqp7, Rbm17, Itln1, Fam89b, Cntnap4, Nipsnap3a, Cxcl13, Or4k1, Tacr3, Bend5, Ino80c, Tbxas1, Rhcg, Rnase10, Aaas, Rgs1, Cdc42ep5, Rnase4, Dclre1b, Tesmin, Gch1,
Slc13a3, Ntn1, Bpifb3, Arl6, Slc17a2, Ntf3, Arhgap24, Slc6a3, Tiprl, Clcf1, Magohb, Pbld1, Phospho2, Letmd1, Igf2, Fcgrt, Clic6, Clcc1, Or5a1, Btf3l4, Sema4d, Nupr1, Baiap2l1, Mmp13, Hmgcs2,
Muc20, Ggt1, Trabd, Jarid2, Clptm1l, Aspn, Rbbp6, Kcnh6, Adgrv1, Rhod, Mgp, Ung, Iapp, Hgd, Efcab5, Rgr, P2rx3, Spats1, Cd247, Nbr1, Nrap, Nags, Slc5a11, F13b, Prrt4,
Fabp5, Pglyrp1, Myoc, Golt1b, Glra3, Il10, Ankrd1, Cgn, Lix1, Pdcd11, Lrrc3b, Myl6b, Atg7, Asb9, Ntsr1, Ctps1, Fbxl4, Nutf2, Cwc15, Or51i1, Zng1, Lbh, Arl10, Bnc2, CSHL1,
Surf2, Fcrl5, Igsf10, Stab1, Ppp3r2, Adcyap1, Rabgap1l, P2ry10, Slc1a4, Cadm2, Nudt1, Pard6g, Itgb6, Slc6a16, Mpo, C6ORF211, Rfk, Zswim5, Muc13, Dennd1b, Thumpd1, Dnpep, Maoa, Fgl2, Rcan3,
Chrnb1, Pcbd1, Dera, Leng1, En1, Vash2, Ret, Nsun4, Dcaf10, Appbp2, Tmem132c, Gtpbp10, Krt16, Rab8a, Irf6, Fbln1, Rab38, DYNLT1, Kin, Nfil3, Spats2l, Tmem38b, Cabyr, Csrp1, Tmprss11d,
Cfap251, Chrnb3, Pbx3, Mylk, Dhrs7c, Kcns3, Cdk20, Wee2, Hacl1, Pms1, Rreb1, Hcrt, Lca5l, Ywhaq, Slc16a10, Slain2, Aldh1a1, Itpripl1, Lair1, Gsta3, Fgf21, Xirp2, Abca1, Cd74, KIAA0355,
Vamp2, Shd, Ddc, Spaca1, Stat5b, Cln3, Atic, Col9a1, Cd200r1, Sdc2, Vwce, Gxylt1, Tmprss3, Pip, Vwa1, Tor1b, Il13ra1, UGT1A4, Pcdha2, Ghsr, Mrpl12, Slc10a1, Gucy2c, Il31ra, Zfp618,
Drd2, Fam184a, Akr1b10, Art4, Rhebl1, Ttc23l, Pnck, Slc38a1, Adamts1, Tor1aip2, Kmt5c, Edn3, Lyzl4, Erlin2, Ctnna1, Ccdc7a, Cdca7, Sema3f, Arsk, CYP2F1, Iqcj, Cdh23, Gpr158, Smpd2, Foxa1,
Vars1, Ydjc, Inhbc, Nup155, Vat1, Actl7b, Lap3, Fank1, Gabrp, Ebf3, Chrna5, Glce, Tac2, Bet1, C19ORF47, Enox2, Cpxm2, F2r, Mfsd6l, Sncg, Rnase12, Pafah2, Hdc, Krcc1, Apba1,
Xcr1, Cep192, Icam4, Mycbpap, Fchsd1, Taar5, Timcc, Abhd4, Sv2c, Fignl1, Ldoc1, Chrm5, Klhl1, Insl5, Pmch, Or51b6, Ythdf3, Eddm3b, Slc18a2, Spem1, Dppa4, Abra, Kcnd3, Retreg1, Sp1,
Anxa1, Casq1, Eaf2, Igf2bp3, Tnfrsf17, Alppl2, Pnpla2, Hycc1, Bcs1l, Ergic2, Armcx3, Cftr, Carmil3, Lgals3, Pitx2, Etfdh, Eno4, Ankrd49, Etaa1, Smad2, Ankrd34b, Aldh1l1, Slc10a4, Fam98c, Isl2,
Cmbl

Down-regulated or lower (300):
C9ORF3 Myod1 Ift54 PTPN20B Zdhhc21 Nt5c Gmppb Adgrb1 Spata22 Rhbdl3 Tmem190 Polr1c Musk Mxd1 Tnfaip8 Arl11 Amt ZNF729 LOC102288414 Tbl1x Ankrd35 Or5ar1 Nup153 Chm Adra1a
Zfp804a Osbpl1a C19ORF67 Map2k2 Tmed6 Jmjd1c Strc Dync2i1 Cklf Tor2a Tnrc18 Vps45 Rnf19b Hrh1 Baz2b Abcg8 Ctnna2 Lrrk1 Psmd8 Irf4 Akap14 Ms4a13 Gfod1 Tpm3 Dpp8
Ebf1 Foxd4 Acap3 Mgat4a Tbk1 Endou Slc17a8 Cdc26 Gpr135 Kcnab1 Atg5 Dusp9 Atp5mc1 C4ORF17 Dusp4 Reln Tmem215 Msh5 Mphosph10 Cpt1a Cobll1 Slc5a7 Dtl Mcm7 Ccdc97
Laptm4b Fras1 Sec24d Plk5 Caskin1 LOC100505767 Agxt2 Shc4 Hgs Rspo2 H1f3 B3gnt7 Rxfp2 Sycp3 Mpp7 Cables1 Exoc5 Gipr Arid5a Ccdc80 Farp1 Myo9b Tspyl5 Cd72 Btnl2
Dusp18 Nfam1 Slf1 Rnf20 ZNF799 Arpc2 Gpsm3 Zfp146 Rev3l Rnf41 Crim1 Tfap2b Meis2 Pask Npvf Kdm5c Boc Gsc Aspm Smurf2 Mrps11 Rbm15 Mtus2 Gabpa Egr4
Zfp652 Rnf7 Pcyt1a Gja8 Ralgapb Mapk15 Pnma3 Wscd2 Usp36 Tnfsf8 Abhd15 Efhc1 Gmeb2 Coro2b Pik3cb Cimap1a Gstm2 Hlf Trim8 Dhx32 ZNF606 Itpr1 Krt82 Sema3g Cep55
Dpp3 Gdpd5 Socs3 Lypd6 Col5a3 Pacsin3 Pcdhb6 Map2k7 Omd Lipt2 Adnp Sec24c Plac8l1 Hecw1 Mybph Pigm Rbl2 Lrrc4 Tmem74 Slc37a1 Ap1ar Ephx1 Susd2 B3gnt2 Zcchc3
Bhlhe40 Nup107 Wdr82 Net1 Tsen34 KIAA0101 Kcnmb1 Cep152 Krt75 Zfp428 Bcorl1 Kif21b Fam180a Sgo1 Gml Trpv2 Gstm1 Tbc1d30 Atf5 Fsip1 Tox Sumo3 Utrn Tmem41a Mars2
Dlg5 Sephs2 Styxl2 Zfp800 Amigo3 Ro60 Foxi3 Psmb6 Brd9 Ska1 Atp9b Apobr LOC100506944 Ss18 Msn Myh9 Greb1l Mbip C8g ZNF595 Fem1c Adamts12 Mybpc1 Rnaseh1 SLCO6A1
Pcdha12 Col27a1 Plbd2 Tpcn1 Npy Tesk1 C11ORF91 Clcnka Srsf7 Rp2 Rhot1 Tmem178 Tm2d2 Cnot8 E2f2 Thrb Pex11b HIST2H2BF Sin3a Slc25a40 Smarca4 Neb Dydc2 Adam29 Exd1
Prdm10 Vsig10l Map3k5 Abcd2 Acadm Slco1c1 Fzd10 Ptk7 KIAA1377 Zfp771 Exoc8 Ppp1r2 Zfp341 Lcn6 C8ORF46 Trmt61a Suox Fstl4 Cdk6 Aoc3 Trim36 Olfm4 Ambp Gcm2 Polh
St8sia4 Xkr8 Gnai3 Sh3gl1 Psmd12 Otc Dmxl1 Pcgf5 Pcdh7 Zfp473 Fibcd1 Slc35e4 Mtpap Wdr33 Iho1 Umodl1 Zfp609 Setdb1 Hivep3 Rbm7 Penk Zfp667 Gcc1 C12ORF65 Ntaq1

Gene set: p3 portion of the substantia nigra pars compacta
